Secondary polycythemia
Homo sapiens, DisGeNET, all sources

UMLS: C1318533
Class: Disease or Syndrome

Score 0.1 to 0.3 (1):
VHL

Score below 0.1, mostly text-mined (24):
JAK2, EPO, CD177, ACO1, RUNX1, CD34, CD40, EPAS1, EPOR, F5, HPRT1, IFI27, NFE2, NFKB1, PSMD9, ARHGEF7, ZNRD2, DCTN6, ASCC1, TMED7, TICAM2, TMED7-TICAM2, H3P23, H3P40
